GO term: caspase complex
Species: Gallus gallus
Database: Gene Ontology annotations
Description: A protein complex that contains one or more cysteine-type endopeptidases (also called caspases), which give the complex a peptidase activity with specificity for the hydrolysis of aspartyl bonds. These complexes may be involved e.g. in apoptotic or inflammation processes.
Identifier: GO:0008303
Synonyms: cysteine-type endopeptidase complex
Parent terms: is a endopeptidase complex
Child terms with annotated genes: GPI-anchor transamidase complex (4); calpain complex (1)
Aspect: cellular component
Evidence codes: IEA electronic annotation

Genes annotated directly: part of, IEA (4):
FADD, CFLAR, CASP8, A0A8V0ZGA5

Further genes annotated to more specific terms (5):
- PIGU (phosphatidylinositol glycan anchor biosynthesis class U)
- PIGK (phosphatidylinositol glycan anchor biosynthesis class K)
- PIGS (phosphatidylinositol glycan anchor biosynthesis class S)
- PIGT (phosphatidylinositol glycan anchor biosynthesis class T)
- CAPN2 (calpain 2)
